Organism: Mus musculus
Source: Alliance of Genome Resources curated wild-type expression
Aspect: anatomical structure

Genes expressed here (54):
- Ifngr1 (interferon gamma receptor 1): (TS28, RNA in situ) PMID:8182339
- Tgfbr1 (transforming growth factor, beta receptor I): (TS28, knock-in reporter)
- Thbd (thrombomodulin): (TS28, immunohistochemistry) PMID:28306049
- Emp2 (epithelial membrane protein 2): (TS28, immunohistochemistry) PMID:16487956
- Lats2 (large tumor suppressor 2): (TS28, knock-in reporter)
- Adamts4 (ADAM metallopeptidase with thrombospondin type 1 motif 4): (TS28, knock-in reporter)
- Fzd10 (frizzled class receptor 10): (TS28, knock-in reporter)
- Adgre1 (adhesion G protein-coupled receptor E1): (TS28, immunohistochemistry) PMID:8182339
- Slc9a6 (solute carrier family 9 (sodium/hydrogen exchanger), member 6): (TS28, knock-in reporter)
- Adipor2 (adiponectin receptor 2): (TS28, knock-in reporter)
- Hoxa10 (homeobox A10): (TS28, RNA in situ) PMID:7700356
- Lmbr1l (limb region 1 like): (TS28, knock-in reporter)
- Spry4 (sprouty RTK signaling antagonist 4): (TS28, knock-in reporter) PMID:29964027
- Grk5 (G protein-coupled receptor kinase 5): (TS28, knock-in reporter)
- Adamts5 (ADAM metallopeptidase with thrombospondin type 1 motif 5): (TS28, knock-in reporter)
- Trim28 (tripartite motif-containing 28): (TS28, RNA in situ) PMID:10851139
- Vegfa (vascular endothelial growth factor A): (TS28, RNA in situ) PMID:7490564
- Ptch2 (patched 2): (TS28, knock-in reporter)
- Pgr (progesterone receptor): (TS28, immunohistochemistry) PMID:23307470
- Prdx2 (peroxiredoxin 2): (TS28, immunohistochemistry) PMID:19899112
- Hspg2 (perlecan (heparan sulfate proteoglycan 2)): (TS28, RNA in situ) PMID:9142982; (TS28, immunohistochemistry) PMID:9142982
- Atp8a1 (ATPase phospholipid transporting 8A1): (TS28, knock-in reporter)
- Hectd1 (HECT domain E3 ubiquitin protein ligase 1): (TS28, knock-in reporter) PMID:31301385
- Mmp2 (matrix metallopeptidase 2): (TS28, RNA in situ) PMID:10090151
- Gaa (glucosidase, alpha, acid): (TS28, RNA in situ) PMID:10233847
- Ppm1f (protein phosphatase 1F (PP2C domain containing)): (TS28, knock-in reporter)
- Ppm1g (protein phosphatase 1G (formerly 2C), magnesium-dependent, gamma isoform): (TS28, knock-in reporter)
- Sema5a (sema domain, seven thrombospondin repeats (type 1 and type 1-like), transmembrane domain (TM) and short cytoplasmic domain, (semaphorin) 5A): (TS28, knock-in reporter)
- Vwf (Von Willebrand factor): (TS28, immunohistochemistry) PMID:7490564
- Cacna1c (calcium channel, voltage-dependent, L type, alpha 1C subunit): (TS28, knock-in reporter)
- Adgre5 (adhesion G protein-coupled receptor E5): (TS28, knock-in reporter)
- Ly6a (lymphocyte antigen 6 family member A): (TS28, RNA in situ) PMID:11139227; (TS28, immunohistochemistry) PMID:11139227
- Mapkapk2 (MAP kinase-activated protein kinase 2): (TS28, knock-in reporter)
- Bmp6 (bone morphogenetic protein 6): (TS28, RNA in situ) PMID:2481605
- Sema6c (sema domain, transmembrane domain (TM), and cytoplasmic domain, (semaphorin) 6C): (TS28, knock-in reporter)
- Rgs4 (regulator of G-protein signaling 4): (TS28, knock-in reporter)
- Esr1 (estrogen receptor 1 (alpha)): (TS28, immunohistochemistry) PMID:23307470
- Sparc (secreted acidic cysteine rich glycoprotein): (TS28, immunohistochemistry) PMID:40544540; (TS28, RNA in situ) PMID:40544540
- Slc40a1 (solute carrier family 40 (iron-regulated transporter), member 1): (TS28, knock-in reporter)
- Tbx3 (T-box 3): (TS28, RNA in situ) PMID:22223620
- Cdh1 (cadherin 1): (TS28, immunohistochemistry) PMID:17011554
- Dlgap5 (DLG associated protein 5): (TS28, immunohistochemistry) PMID:18676373
- Crebrf (CREB3 regulatory factor): (TS28, immunohistochemistry) PMID:23400243
- Efna3 (ephrin A3): (TS28, immunohistochemistry) PMID:17039519
- Epha2 (Eph receptor A2): (TS28, immunohistochemistry) PMID:17039519
- Wnt4 (WNT family member 4): (TS28, RNA in situ) PMID:26721931
- Hoxc9 (homeobox C9): (TS28, RNA in situ) PMID:10903530
- Nrg1 (neuregulin 1): (TS28, RNA in situ) PMID:15306553
- Gsk3b (glycogen synthase kinase 3 beta): (TS28, knock-in reporter)
- Cd248 (CD248 antigen, endosialin): (TS28, knock-in reporter) PMID:21402174
- Acvrl1 (activin A receptor, type II-like 1): (TS28, knock-in reporter)
- Ctnnb1 (catenin beta 1): (TS28, immunohistochemistry) PMID:17011554
- Lrp1 (low density lipoprotein receptor-related protein 1): (TS28, RNA in situ) PMID:8798151
- Efna1 (ephrin A1): (TS28, immunohistochemistry) PMID:17039519

Structure: endometrium stroma
Identifier: EMAPA:35310
Parent terms: part of endometrium
